# OSPEMIFENE

Organism: Homo sapiens
Source: DGIdb

Targets (4):
- CYP2B6 (cytochrome P450 family 2 subfamily B member 6): FDA, PharmGKB
- CYP2C9 (cytochrome P450 family 2 subfamily C member 9): FDA, PharmGKB
- ESR1 (estrogen receptor 1): inhibitor, modulator; ChEMBL, GuideToPharmacology, TTD, TdgClinicalTrial
- ESR2 (estrogen receptor 2): inhibitor, modulator; ChEMBL, GuideToPharmacology, TdgClinicalTrial
